# heart conduction disease

Organism: Xenopus tropicalis
Source: Alliance of Genome Resources disease annotations
Evidence codes: IEA electronic annotation

A cardiovascular system disease that involves the heart's electrical conduction system.

Associated genes (33):
- cacna2d2 (calcium voltage-gated channel auxiliary subunit alpha2delta 2): implicated via orthology, IEA based on stj (Dme)
- cacna2d3 (calcium channel, voltage-dependent, alpha 2/delta subunit 3): implicated via orthology, IEA based on stj (Dme)
- cacna2d4 (calcium channel, voltage-dependent, alpha 2/delta subunit 4): implicated via orthology, IEA based on stj (Dme)
- camk2a (calcium/calmodulin dependent protein kinase (CaM kinase) II alpha): implicated via orthology, IEA based on CaMKII (Dme)
- camk2b (calcium/calmodulin dependent protein kinase (CaM kinase) II beta): implicated via orthology, IEA based on CaMKII (Dme)
- camk2d (calcium/calmodulin dependent protein kinase (CaM kinase) II delta): implicated via orthology, IEA based on CaMKII (Dme)
- camk2g (calcium/calmodulin dependent protein kinase (CaM kinase) II gamma): implicated via orthology, IEA based on CaMKII (Dme)
- cept1 (choline/ethanolamine phosphotransferase 1): implicated via orthology, IEA based on bbc (Dme)
- chpt1 (choline phosphotransferase 1): implicated via orthology, IEA based on bbc (Dme)
- etnk1 (ethanolamine kinase 1): implicated via orthology, IEA based on eas (Dme)
- kcnh2 (potassium channel, voltage gated eag related subfamily H, member 2): implicated via orthology, IEA based on sei (Dme)
- kcnh6 (potassium channel, voltage gated eag related subfamily H, member 6): implicated via orthology, IEA based on sei (Dme)
- kcnh7 (potassium voltage-gated channel subfamily H member 7): implicated via orthology, IEA based on sei (Dme)
- kcnk10 (potassium channel, two pore domain subfamily K, member 10): implicated via orthology, IEA based on Ork1 (Dme)
- kcnk16 (potassium channel, two pore domain subfamily K, member 16): implicated via orthology, IEA based on Ork1 (Dme)
- kcnk18 (potassium channel, two pore domain subfamily K, member 18): implicated via orthology, IEA based on galene (Dme), sand (Dme)
- kcnk2 (potassium channel, two pore domain subfamily K, member 2): implicated via orthology, IEA based on Ork1 (Dme)
- kcnk4 (potassium channel, two pore domain subfamily K, member 4): implicated via orthology, IEA based on Ork1 (Dme)
- kcnk5 (potassium channel, two pore domain subfamily K, member 5): implicated via orthology, IEA based on Ork1 (Dme)
- kcnma1 (potassium calcium-activated channel subfamily M alpha 1): implicated via orthology, IEA based on KCNMA1 (Hsa), slo (Dme)
- kcnq2 (potassium channel, voltage gated KQT-like subfamily Q, member 2): implicated via orthology, IEA based on KCNQ (Dme)
- kcnq3 (potassium voltage-gated channel subfamily Q member 3): implicated via orthology, IEA based on KCNQ (Dme)
- kcnq4 (potassium channel, voltage gated KQT-like subfamily Q, member 4): implicated via orthology, IEA based on KCNQ (Dme)
- kcnq5 (potassium channel, voltage gated KQT-like subfamily Q, member 5): implicated via orthology, IEA based on KCNQ (Dme)
- mme (membrane metalloendopeptidase): implicated via orthology, IEA based on Nep4 (Dme)
- mmel1 (membrane metallo-endopeptidase-like 1): implicated via orthology, IEA based on Nep4 (Dme)
- pcyt2 (phosphate cytidylyltransferase 2, ethanolamine): implicated via orthology, IEA based on Pect (Dme)
- phex (phosphate regulating endopeptidase X-linked): implicated via orthology, IEA based on Nep4 (Dme)
- pygo1 (pygopus family PHD finger 1): implicated via orthology, IEA based on pygo (Dme)
- pygo2 (pygopus family PHD finger 2): implicated via orthology, IEA based on pygo (Dme)
- slc6a2 (solute carrier family 6 member 2): implicated via orthology, IEA based on Slc6a2 (Mmu)
- srebf1 (sterol regulatory element binding transcription factor 1): implicated via orthology, IEA based on SREBP (Dme)
- srebf2 (sterol regulatory element binding transcription factor 2): implicated via orthology, IEA based on SREBP (Dme)

Further genes annotated to more specific terms (93):
abcc9, ace, agt, agtr1, agxt2, alb, ank2, apcs.2, apcs.3, apln, bmpr1a, cacna1c, cacnb2, calm1, calm2, cand2, casq2, cd36, cd36l, cd40, cdkn1a, crp.1, crp.2, edn1, fkbp1b,
gata5, gja1, gja5, gpd1l, gpx3, gsn, hcn1, hgf, hif1a, il6, isl1, itgad, kcna5, kcnd3, kcne1, kcne2, kcne3, kcnj2, kcnj5, kcnq1, kdrl, lmna, LOC100485637, LOC100485927, LOC100489735,
LOC100491214, LOC101735096, LOC116407803, LOC116408818, map3k7, mmp1, mmp2, mmp9.2, myl4, nkx2-5, nkx2-6, nppa, nup155, prkag2, prkag3, ptgir, rbm20, ren, robo1, scn1b, scn2b, scn3b, scn5a, serpine1, slc4a3,
slc8a1, slit2, sod1, tcf21, tecrl2, tgfb1, tlr2, tnf, trdn, trpm4, trpm7, ttn, vegfa, vegfb, vwf, XB5892783, xilr1, zfhx3

Identifier: DOID:10273
Synonyms: conduction system disorder; heart rhythm disease
Parent terms: is a heart disease
Child terms with annotated genes: Brugada syndrome (8); short QT syndrome (5); atrioventricular block (2); sinoatrial node disease (7); atrial fibrillation (70); catecholaminergic polymorphic ventricular tachycardia (6); atrial standstill 1 (1); atrial standstill 2 (1); progressive familial heart block (2); Wolff-Parkinson-White syndrome (5)
